uterine wall breakdown (GO:0042704)
Homo sapiens, miEAA, GO Annotations indirect mature

microRNAs (37):
hsa-miR-10a-5p, hsa-miR-137-3p, hsa-miR-141-3p, hsa-miR-142-5p, hsa-miR-145-5p, hsa-miR-148a-3p, hsa-miR-153-5p, hsa-miR-193a-3p, hsa-miR-199a-5p, hsa-miR-200a-3p, hsa-miR-21-5p, hsa-miR-23a-5p, hsa-miR-23b-5p, hsa-miR-29a-3p, hsa-miR-29b-3p, hsa-miR-335-5p, hsa-miR-3661, hsa-miR-3679-3p, hsa-miR-3690, hsa-miR-375-3p, hsa-miR-378a-3p, hsa-miR-378b, hsa-miR-378c, hsa-miR-378d, hsa-miR-378e,
hsa-miR-378f, hsa-miR-378h, hsa-miR-378i, hsa-miR-422a, hsa-miR-4446-5p, hsa-miR-5009-5p, hsa-miR-510-3p, hsa-miR-619-3p, hsa-miR-631, hsa-miR-6826-3p, hsa-miR-6832-3p, hsa-miR-8058
